response to water deprivation (GO:0009414)
Mus musculus, miEAA, GO Annotations indirect mature

microRNAs (18):
- mmu-miR-185-5p
- mmu-miR-3089-5p
- mmu-miR-340-5p
- mmu-miR-466a-3p
- mmu-miR-882
- mmu-miR-30e-5p
- mmu-miR-24-3p
- mmu-miR-1a-3p
- mmu-miR-466i-5p
- mmu-miR-466d-5p
- mmu-miR-19b-3p
- mmu-miR-1195
- mmu-miR-466l-5p
- mmu-miR-181a-5p
- mmu-miR-3473a
- mmu-miR-466k
- mmu-miR-17-5p
- mmu-miR-206-3p
